# TG(15:0/20:4(8Z,11Z,14Z,17Z)/20:3(5Z,8Z,11Z))

Organism: Homo sapiens
Source: Harmonizome dataset HMDB Metabolites of Enzymes
Set type: metabolite
Association: protein-metabolite associations by manual literature curation
Measurement: association by literature curation

Genes (34):
- MOGAT2 (monoacylglycerol O-acyltransferase 2)
- PLB1 (phospholipase B1)
- SLC27A1 (solute carrier family 27 member 1)
- LIPE (lipase E, hormone sensitive type)
- LPL (lipoprotein lipase)
- APOA1 (apolipoprotein A1)
- APOE (apolipoprotein E)
- LIPF (lipase F, gastric type)
- DGAT1 (diacylglycerol O-acyltransferase 1)
- MOGAT1 (monoacylglycerol O-acyltransferase 1)
- CES1 (carboxylesterase 1)
- LIPA (lipase A, lysosomal acid type)
- PNPLA3 (patatin like domain 3, 1-acylglycerol-3-phosphate O-acyltransferase)
- APOA4 (apolipoprotein A4)
- PNLIPRP2 (pancreatic lipase related protein 2 (gene/pseudogene))
- MGLL (monoglyceride lipase)
- PNLIP (pancreatic lipase)
- CPT1A (carnitine palmitoyltransferase 1A)
- APOC3 (apolipoprotein C3)
- APOA5 (apolipoprotein A5)
- CPT1B (carnitine palmitoyltransferase 1B)
- CD36 (CD36 molecule (CD36 blood group))
- CEL (carboxyl ester lipase)
- LIPC (lipase C, hepatic type)
- P4HB (prolyl 4-hydroxylase subunit beta)
- CPT2 (carnitine palmitoyltransferase 2)
- PNPLA4 (patatin like domain 4, phospholipase and triacylglycerol lipase)
- CETP (cholesteryl ester transfer protein)
- APOB (apolipoprotein B)
- LIPG (lipase G, endothelial type)
- DGAT2 (diacylglycerol O-acyltransferase 2)
- PNLIPRP1 (pancreatic lipase related protein 1)
- MTTP (microsomal triglyceride transfer protein)
- MOGAT3 (monoacylglycerol O-acyltransferase 3)

Link: http://www.hmdb.ca/metabolites/HMDB43696
